Factor: AGO2 (Argonaute 2)
Species: Drosophila melanogaster
Database: ChIP-Atlas target genes
Method: ChIP-seq peaks within 1 kb of the transcription start site, averaged over public experiments; at most 1,000 genes are listed

Genes ranked by mean peak score (1000):
ORY Pde8 ttk CG9932 Tet Atpalpha brk CG1146 elB noc lola Ntan1 ptc CG12290 CG13917 shot Reg-5 CG31522 Gdap2 mam ftz-f1 ap Ste12DOR RhoGAP18B Psc
sd trol yuri spz Hex-A CG4496 sty spri jim Tlk Hr3 CG46321 dve cnc ps IP3K1 tacc Vsx2 CG4733 ush opa scyl Mob2 bnl CG6006
cpo unc-5 Moe wit pnt tara Glut4EF Nost CG15211 Hsp70Ba pdm3 osa zfh1 moody caup Kdm2 Su(z)2 Elp6 Dic1 srp grn Indy apt E(spl)m3-HLH nrv1
CG43736 mura GstE12 fz mub Cph Mes2 CG12768 msi psq shn grp CG10433 CHES-1-like Syp tou CG4267 Ptx1 sesB Rtca CG4199 tsh inv Eip74EF bab2
bun Pax Poxm fng Pvf1 CG17544 otp CG14434 aop fru cad Eip75B Vsx1 lbe Exn Dfd CG30089 KrT95D PAN3 CG1090 gce Lim1 Trf2 Nt5b Mct1
CG14053 RanBPM btd unc-4 Oatp74D CG5953 disco-r Rac2 CG2865 Trl CG32486 Pino ph-p Pdp1 Hers Rala CLIP-190 Mettl3 Pp2B-14D Glyp InR CG13631 E5 Lrch disco
L CG6424 CG46315 Vti1b Vha100-2 CG13085 Alp12 pum Ctps CG45071 CG43711 NFAT Adss Mrp4 chic M7BP shep 18w Eip63E nub Toll-7 IntS6 Rtel1 glob1 CG6333
Rgl ced-6 kek1 E2f1 kay rho kibra Treh Ten-m Pdk1 ss mtgo CG31729 RnpS1 MFS10 CG31038 Imp Mef2 His4:CG33909 His4:CG33905 His4:CG33903 His4:CG33901 His4:CG33889 His4:CG33887 His4:CG33885
His4:CG33883 His4:CG31611 His3:CG33866 His3:CG33863 His3:CG33860 His3:CG33857 His3:CG33854 His3:CG33851 His3:CG33848 His3:CG33845 His3:CG33842 His3:CG33839 His3:CG33836 His3:CG33833 His3:CG33815 His3:CG33812 His3:CG33809 His3:CG33806 His3:CG33803 His3:CG31613 jvl bi EcR His3:CG33830 His3:CG33827
His3:CG33824 His3:CG33821 His3:CG33818 vg CG8155 Arf6 tai GstD1 aralar1 Lac trbl Hsp70Bc CG12730 rgn sba fz2 Dscam1 CG9331 en mirr Dif B4 Fmr1 Tsp96F Mnr
mtd Pkn Tm1 Jupiter tun trx gro sgg Ip6k oc CG8306 brat emp CG3829 Cipc Gpdh1 raskol Dr raw CG31145 14-3-3zeta l(3)neo38 SNF4Agamma emc Tret1-1
GLS Act5C pnr by Myd88 Gyc76C CG42637 kn kuz CG6163 ckn Pgk Bacc Larp4B Ppcs CheB38c dome Ubqn tei CG18135 sog par-1 CG11883 FER Sesn
CG46429 PRL-1 Inx2 sick Tob jing lawc Vha16-1 coro Traf4 grh KP78b cu Nedd4 CG17834 smp-30 CG34347 ImpL2 Akt pxb Fkbp14 Tsp42Ef wnd CG8249 hth
SteXh:CG42398 Hsp70Bbb Dsp1 Ssdp CG7985 KP78a edl E23 His2B:CG33868 abd-A Itpr CG11629 Tsp42Ea CG30159 ctrip His2B:CG33904 His2B:CG33898 His2B:CG33896 His2B:CG33894 His2B:CG33892 His2B:CG33890 AdamTS-A Nuak Hr38 CG46309
cbt Hsp70Bb tapas SPoCk REPTOR wg dsx mab-21 Gdh Ste:CG33247 Ste:CG33237 UbcE2H Sfp26Ad RhoL crc bol Vha55 Snx3 CG46460 Mhcl Irk1 fray Cdep crp trh
px CG8034 CHKov1 Ste:CG33243 Ste:CG33239 CG31223 glec skd ebd1 CG8635 CG5455 ems caps TP53INP pes Men Ste:CG33236 mthl5 Esyt2 Cftr cv-2 Rho1 CG1628 ph-d CG30015
Optix CG9921 CG7694 Hr39 CG31626 mor Hel89B CG34310 eyg Spn27A svp Mondo cwo Pde11 CG8468 CG3164 Bx Der-1 pk CG12828 CG10365 pyd Dhit fl(2)d CG46310
CG13339 MFS14 Sin3A upd2 dnc CG13907 betaTub60D lab Mnt Alh tna crol Sfxn1-3 Hph vvl CG6126 CG31287 Eip78C Sox14 vri CrebB spin rhea Gsc Best1
COX7AL2 numb Akap200 sima tup pdgy comm2 CG31523 LanB2 cnn Vps33B Fur1 rdx CG46314 Golgin97 gish larp smash CG8414 CG6287 Pits MP1 Gs1 CG14450 CG11367
cic kek5 Gbs-76A CG32369 speck blow SK aus Gadd45 Fer2LCH Ugt302C1 for Atg1 csw Mec2 Arc1 CG9416 chn CG32813 Svil wake Uba1 sgl SoxN kis
nej sr lolal Df31 E(spl)mbeta-HLH Pgant9 Gmap drongo Sdb Wdr62 CG31141 CycE CG17646 CG2747 CG42697 CAP fs(1)h peb imd Dp1 Cyp4e2 mamo Ste:CG33238 cora Ten-a
Ptpmeg2 sbb Adf1 mtTFB1 Ccdc56 mld ct Gale ec CG32795 scf wech blot CenG1A AGO1 Rgk1 sdt CG46385 Flo2 olf186-M Tgi sqz Galphao Nepl20 Nepl19
daw SppL CG12895 Vha68-2 Lam Bcat nero CG1910 Pde6 CG13004 mlt foxo ast S ex CG33170 CG33169 Ets21C CG7029 Myc pico PRAS40 zfh2 rgr Lnpk
His4:CG33869 CG10543 CG10512 jigr1 how PCB rols Pcif1 CG30105 CG5541 dac Strica Unc-115a Scr GEFmeso CG46306 CG42524 alpha-Est10 CG8036 CG45218 His4:CG33881 His4:CG33879 His4:CG33877 His2A:CG33865 His2A:CG33862
His2A:CG33850 His2A:CG33847 His2A:CG33844 His2A:CG33841 His2A:CG33838 His2A:CG33835 His2A:CG33832 CG11658 ko CrebA LpR2 scny lbl stx ras p38b CG9008 wrd tow rib CG4297 Mmp1 CG8173 CG1142 Top1
klu eIF4E1 Sema5c egr Snx27 fax dlp RecQ5 Btk mys mrt spir CG10962 His2A:CG33808 Rtnl1 Nadk1a Sox21b Hipk Dll puc sns a Dpit47 CG33144 CG14253
hppy CG32425 HDAC6 CG9114 His2A:CG33829 His2A:CG33826 His2A:CG33823 His2A:CG33820 His2A:CG33817 His2A:CG33814 His2A:CG31618 so miple2 Pomp l(1)G0469 CG9436 elav Pp1-Y1 His2B:CG33910 His2B:CG33902 His2B:CG17949 siz CG10581 H15 Ppa
Hexo2 LRP1 CG14757 CG33267 Rh5 CG3961 Abl AcCoAS Orp8 rno mri CG13204 Thor wun Fer1HCH dally nclb CG30016 chk CG45092 Tl Ugt316A1 Sfxn2 red Bicra
CG42788 SCaMC Smurf Pka-R2 CG12128 robo2 out chinmo His2B:CG33908 His2B:CG33906 His2B:CG33900 His2B:CG33888 His2B:CG33886 His2B:CG33884 His2B:CG33880 His2B:CG33878 His2B:CG33870 EMC2B whd Adk3 CG46467 mfas Dh44-R2 CG8547 chrb
CG33229 Rab35 Bsg CG10949 Arpc2 MEP-1 His4:CG33875 His4:CG33873 His4:CG33871 CG9945 CG43051 CG13252 Pcyt1 CG6891 Rack1 CG9003 spi tin CG13928 Hnf4 atl Cbl TER94 Cka CG3036
tws wgn gpp CG31705 CG3408 pkaap CG2765 CG14657 Tab2 Fhos Sf3a1 Ppn Fatp3 pnut CG9674 Abd-B CG5001 Meltrin CG5151 CG32590 C15 dlg1 Cdc14 mars drk
Mgstl CG15082 Gli klar ome lbk CG10731 Cortactin RpS26 Cam CG1907 mts cindr Men-b CG6051 Socs36E CG10348 CG32313 MED15 CG30456 p olf413 Mur2B GC Swip-1
EMC5 capt Tango14 Chd64 tey exex Sam-S cib cher Ubi-p63E Baldspot Obp18a Msp300 CG46395 corto Dmtn Cyt-c-d CG31808 prage B-H1 bbg gsb Tollo knrl CG14629
HmgZ CG6106 Atet Tep4 Sara Irc mrj CG43341 Prx6c CG17746 His4:CG33907 CG1092 CG12104 Tdg Pur-alpha Rcd-1 CG42674 ck Spn42Da Gug CG6983 Pak step Gs2 His4:CG33899
His4:CG33897 His4:CG33895 His4:CG33893 His4:CG33891 dbr Dyrk2 CG9663 rut HmgD RpL7-like JhI-21 CG34164 CtsL1 CG8230 omd flfl Fkbp12 Doc3 sqd CG31743 Idgf6 Cyp6v1 Oda CG13893 SmD3
Piezo CG7920 Acbp1 CG32512 Pal1 heix CG17328 Slc45-1 CG11961 meso18E hwt CG6966 bin3 pigs CG7991 tmod zormin Hr4 salr CG3788 mid Hil wb Ac76E Su(Tpl)
CycG rau cact salm lace Mcr CG12896 CG32264 NK7.1 ITP ena CG4860 Usp15-31 mod(mdg4) cno CG42324 CG15097 unpg hts Prp16 tutl dnt Zdhhc8 BCL7-like Mekk1
rost Cad87A CG31211 mgl RasGAP1 CG42673 CG11788 CG10444 CG6231 His2B:CG33876 His2B:CG33874 His2B:CG33872 Mocs1 CG6310 CG34136 Ser RpL7 Ripalpha eIF1A Vps39 Fim nuf Prps CG34370 Doc2
upd3 Cyp6a17 CG11362 TAF1B Invadolysin CG7530 Pfrx CG18766 dl Spn DPCoAC CG5004 tkv CG33791 CG18170 CG10492 Moca-cyp Gfat2 vir-1 Src42A Nup205 JIL-1 MFS3 GILT1 Dad
sut1 slv Cyp9c1 CG6293 stwl CG7458 Pvf2 e(y)3 Lk6 milt Ptp99A Plp CG8539 Sarm Cul5 snRNP-U1-C gukh CG6959 eg CG42806 lap CG10055 trio Gbs-70E MRP
